microRNA set: positive regulation of high-density lipoprotein particle clearance (GO:0010983)
Species: Mus musculus
Database: miEAA, GO Annotations mature

microRNAs (3):
mmu-miR-144-3p mmu-miR-302a-3p mmu-miR-33-5p
